Relations of Homo sapiens SRGAP2C in curated interaction databases, through Pathway Commons

SRGAP2C interacts with SRGAP2 (IntAct) [PMID 22559944]; TRIM67 (BioGRID) [PMID 36215168].